Transcription factor: Tle5 (TLE family member 5, transcriptional modulator)
Species: Mus musculus
Database: TFLink, small-scale evidence

Targets (1):
- Ihh (Indian hedgehog): inferred by curator [TRRUST]; PMID 29087512, 15183720
